Organism: Homo sapiens
Source: Harmonizome dataset GeneRIF Biological Term Annotations
Set type: biological term
Association: gene-biological term associations from literature-supported statements describing functions of genes
Measurement: association by literature curation

Genes (137):
- HP (haptoglobin)
- ITGB3 (integrin subunit beta 3)
- COL4A2 (collagen type IV alpha 2 chain)
- CD34 (CD34 molecule)
- CD163 (CD163 molecule)
- SERPINE2 (serpin family E member 2)
- EPHB4 (EPH receptor B4)
- AVP (arginine vasopressin)
- NFE2L2 (NFE2 like bZIP transcription factor 2)
- BDNF (brain derived neurotrophic factor)
- SERPINA3 (serpin family A member 3)
- PROC (protein C, inactivator of coagulation factors Va and VIIIa)
- APOH (apolipoprotein H)
- LTBP2 (latent transforming growth factor beta binding protein 2)
- HCRT (hypocretin neuropeptide precursor)
- KCNK17 (potassium two pore domain channel subfamily K member 17)
- IGF1 (insulin like growth factor 1)
- IL17A (interleukin 17A)
- CCL18 (C-C motif chemokine ligand 18)
- CFH (complement factor H)
- ICAM1 (intercellular adhesion molecule 1)
- LDLR (low density lipoprotein receptor)
- COMT (catechol-O-methyltransferase)
- SLC12A3 (solute carrier family 12 member 3)
- PRKCH (protein kinase C eta)
- ADA (adenosine deaminase)
- CX3CL1 (C-X3-C motif chemokine ligand 1)
- AOC3 (amine oxidase copper containing 3)
- GPT (glutamic--pyruvic transaminase)
- CR1 (complement C3b/C4b receptor 1 (Knops blood group))
- F2 (coagulation factor II, thrombin)
- PON1 (paraoxonase 1)
- F5 (coagulation factor V)
- EPO (erythropoietin)
- LEP (leptin)
- KLK6 (kallikrein related peptidase 6)
- PIK3CG (phosphatidylinositol-4,5-bisphosphate 3-kinase catalytic subunit gamma)
- EDNRA (endothelin receptor type A)
- MPL (MPL proto-oncogene, thrombopoietin receptor)
- HMOX1 (heme oxygenase 1)
- EPHX2 (epoxide hydrolase 2)
- GSN (gelsolin)
- AQP1 (aquaporin 1 (Colton blood group))
- MMP9 (matrix metallopeptidase 9)
- PLA2G7 (phospholipase A2 group VII)
- ELN (elastin)
- F2R (coagulation factor II thrombin receptor)
- MUC1 (mucin 1, cell surface associated)
- HAVCR2 (hepatitis A virus cellular receptor 2)
- ACE (angiotensin I converting enzyme)
- GFAP (glial fibrillary acidic protein)
- ENG (endoglin)
- RS1 (retinoschisin 1)
- ROCK1 (Rho associated coiled-coil containing protein kinase 1)
- APP (amyloid beta precursor protein)
- GH1 (growth hormone 1)
- ANGPTL4 (angiopoietin like 4)
- AQP4 (aquaporin 4)
- PLAT (plasminogen activator, tissue type)
- HIF1A (hypoxia inducible factor 1 subunit alpha)
- DDAH2 (DDAH family member 2, ADMA-independent)
- LEPQTL1 (Leptin, serum levels of)
- EDNRB (endothelin receptor type B)
- SPP1 (secreted phosphoprotein 1)
- ENO2 (enolase 2)
- NGB (neuroglobin)
- NOS1 (nitric oxide synthase 1)
- MMP2 (matrix metallopeptidase 2)
- NCF1 (neutrophil cytosolic factor 1)
- ALOX5AP (arachidonate 5-lipoxygenase activating protein)
- NOS3 (nitric oxide synthase 3)
- TNC (tenascin C)
- APOB (apolipoprotein B)
- AHSG (alpha 2-HS glycoprotein)
- APOE (apolipoprotein E)
- NPPB (natriuretic peptide B)
- IFNE (interferon epsilon)
- MGP (matrix Gla protein)
- ATF1 (activating transcription factor 1)
- AGT (angiotensinogen)
- ECE1 (endothelin converting enzyme 1)
- PTX3 (pentraxin 3)
- COL4A1 (collagen type IV alpha 1 chain)
- CALCA (calcitonin related polypeptide alpha)
- HSPB8 (heat shock protein family B (small) member 8)
- PTEN (phosphatase and tensin homolog)
- LOX (lysyl oxidase)
- VWF (von Willebrand factor)
- TNFRSF11B (TNF receptor superfamily member 11b)
- IL1RN (interleukin 1 receptor antagonist)
- VEGFA (vascular endothelial growth factor A)
- NPY (neuropeptide Y)
- PENK (proenkephalin)
- CBS (cystathionine beta-synthase)
- ADAMTS13 (ADAM metallopeptidase with thrombospondin type 1 motif 13)
- EDN1 (endothelin 1)
- NPPA (natriuretic peptide A)
- IL6 (interleukin 6)
- AGTR1 (angiotensin II receptor type 1)
- TUBB1 (tubulin beta 1 class VI)
- NAMPT (nicotinamide phosphoribosyltransferase)
- HMGB1 (high mobility group box 1)
- F10 (coagulation factor X)
- FGB (fibrinogen beta chain)
- ADRB1 (adrenoceptor beta 1)
- CYP2C9 (cytochrome P450 family 2 subfamily C member 9)
- TNF (tumor necrosis factor)
- PDGFD (platelet derived growth factor D)
- MTHFR (methylenetetrahydrofolate reductase)
- CRP (C-reactive protein)
- COL3A1 (collagen type III alpha 1 chain)
- VKORC1 (vitamin K epoxide reductase complex subunit 1)
- PAFAH1B2 (platelet activating factor acetylhydrolase 1b catalytic subunit 2)
- F7 (coagulation factor VII)
- IGFBP3 (insulin like growth factor binding protein 3)
- CST3 (cystatin C)
- FLT1 (fms related receptor tyrosine kinase 1)
- RETN (resistin)
- NOS2 (nitric oxide synthase 2)
- COL1A2 (collagen type I alpha 2 chain)
- OXT (oxytocin/neurophysin I prepropeptide)
- TXN (thioredoxin)
- TGFBR2 (transforming growth factor beta receptor 2)
- INHBA (inhibin subunit beta A)
- KLK1 (kallikrein 1)
- LPL (lipoprotein lipase)
- ADRB2 (adrenoceptor beta 2)
- ABCC8 (ATP binding cassette subfamily C member 8)
- TTR (transthyretin)
- IL1B (interleukin 1 beta)
- TIMP2 (TIMP metallopeptidase inhibitor 2)
- S100B (S100 calcium binding protein B)
- TIMP1 (TIMP metallopeptidase inhibitor 1)
- CSPG4 (chondroitin sulfate proteoglycan 4)
- TGFB1 (transforming growth factor beta 1)
- CX3CR1 (C-X3-C motif chemokine receptor 1)
- ADD1 (adducin 1)

Gene set: hemorrhage
loss of blood from the vascular compartment to the exterior or into nonvascular body space as a result of rupture or severance of the blood vessels (Mammalian Phenotype Ontology, MP_0001914)
